asymmetric neuroblast division resulting in ganglion mother cell formation
Drosophila melanogaster, Gene Ontology annotations

Any process resulting in the physical partitioning and separation of a neuroblast into a neuroblast and a ganglion mother cell.

Identifier: GO:0055060
Parent terms: is a neuroblast fate commitment; is a asymmetric neuroblast division
Aspect: biological process
Evidence codes: IMP mutant phenotype

Genes annotated directly (2):
- brat (brain tumor): involved in, IMP PMID:16549393
- pros (prospero): involved in, IMP PMID:16549393
